aorta coarctation
Mus musculus, Mouse Genome Informatics, Mammalian Phenotype annotations of single-gene genotypes

a congenital focal constriction of the aorta most commonly found just distal to the origin of the left subclavian artery; the most commonly found form is juxtaductal coarctation, but it may occur at any point from the transverse arch to the iliac bifurcation

Identifier: MP:0003387
Synonyms: aortic coarctation; coarctation of aorta
Parent terms: is a abnormal aorta morphology
Child terms with annotated genes: aortic arch coarctation (7)

Genes whose perturbation gives this phenotype (10):
- Atp2a2 (ATPase, Ca++ transporting, cardiac muscle, slow twitch 2): Atp2a2<tm1Fwuy>/Atp2a2<tm1Fwuy> PMID:11679415
- Atp11a (ATPase, class VI, type 11A): Atp11a<tm1a(KOMP)Wtsi>/Atp11a<tm1a(KOMP)Wtsi>
- Matr3 (matrin 3): Matr3<Gt(RRR075)Byg>/Matr3<+> PMID:25574029
- Chd7 (chromodomain helicase DNA binding protein 7): Chd7<Gt(XK403)Byg>/Chd7<+> PMID:19855134
- Psph (phosphoserine phosphatase): Psph<tm1a(EUCOMM)Hmgu>/Psph<tm1a(EUCOMM)Hmgu>
- Adamts3 (ADAM metallopeptidase with thrombospondin type 1 motif 3): Adamts3<tm1b(KOMP)Wtsi>/Adamts3<tm1b(KOMP)Wtsi>
- Brd2 (bromodomain containing 2): Brd2<em1(IMPC)Wtsi>/Brd2<em1(IMPC)Wtsi>
- b2b251Clo: b2b251Clo/b2b251Clo
- Baz1b (bromodomain adjacent to zinc finger domain, 1B): Baz1b<tm1Ska>/Baz1b<tm1Ska> PMID:19470456
- Smg9 (SMG9 nonsense mediated mRNA decay factor): Smg9<tm1b(EUCOMM)Wtsi>/Smg9<tm1b(EUCOMM)Wtsi>

Further genes annotated to more specific terms (6):
- b2b1801Clo
- Crim1 (cysteine rich transmembrane BMP regulator 1)
- b2b1801.2Clo
- Foxc1 (forkhead box C1)
- Foxc2 (forkhead box C2)
- B9d2 (B9 protein domain 2)
